glutamic-type peptidase activity
Macaca mulatta, Gene Ontology annotations

Catalysis of the hydrolysis of peptide bonds in a polypeptide chain by a mechanism involving a glutamate/glutamine catalytic dyad.

Identifier: GO:0070002
Parent terms: is a peptidase activity
Aspect: molecular function
Evidence codes: IEA electronic annotation

Genes annotated directly (1):
- ASTL (astacin like metalloendopeptidase): enables, IEA
